Organism: Homo sapiens
Source: Probes & Drugs

Targets (10):
- APEX1 (apurinic/apyrimidinic endodeoxyribonuclease 1): biochemical pActivity 5.75
- BLM (BLM RecQ like helicase): biochemical pActivity 5.25
- FBXO3 (F-box protein 3): biochemical pActivity 4.85
- KDM4E (lysine demethylase 4E): biochemical pActivity 5.25
- KMT2A (lysine methyltransferase 2A): biochemical pActivity 4.5
- MAPT (microtubule associated protein tau): biochemical pActivity 5.32
- MTOR (mechanistic target of rapamycin kinase): cellular pActivity 4.86
- POLB (DNA polymerase beta): biochemical pActivity 5.75
- RECQL (RecQ like helicase): biochemical pActivity 5.2
- TDP1 (tyrosyl-DNA phosphodiesterase 1): biochemical pActivity 5.82

Compound: (-)-alpha-Methylnorepinephrine
